Organism: Homo sapiens
Source: Harmonizome dataset CTD Gene-Disease Associations (part 1 of 2)
Set type: disease
Association: gene-disease associations by manual literature curation
Measurement: association by literature curation

Genes (4414):
NOTCH1, FMR1, SLC31A1, KLF4, SALL1, DLL3, GRK2, EYA1, COL8A1, FOLR1, SIX1, GSTP1, CAT, NR1I2, GSTM1, NQO1, IL1B, ESR1, TP53, FOS, TNF, CYP1A1, GSR, JUN, ALDH1A1,
CASP3, SOD2, CYP3A4, SOD1, ACHE, GAPDH, ABCC3, CYP1B1, IGF1, GPX1, BCL2L1, HSPD1, AR, HSP90B1, EGR1, NOS2, IFNG, HSPA4, AHR, CYP1A2, GADD45A, CDKN1A, CYP2C9, HMOX1, BCL2,
IL6, CCN2, ID2, ALB, DDIT3, HSPA5, S100A8, STAR, RELA, G0S2, ABCG2, HSPB1, CYP2E1, SERPINE1, NFE2L2, SPP1, MAOA, NR1I3, CCL2, GCLM, PARP1, SLC2A2, CYP11A1, GJA1, STAT1,
MAPK1, COL1A1, BAX, GLUL, CREB1, PTGS2, PKM, RAD51, ABCC1, PPARGC1A, CP, CASP9, GCLC, ESR2, CYP19A1, HSPA1A, LPL, CEBPA, GSTA1, VEGFA, FAS, POR, MT2A, RPSA, PDGFRA,
TIMP1, PRDX6, CYP17A1, GPX3, MAPK3, GOT1, CCNA2, TKT, RACK1, EPHX1, MYC, ENO1, XBP1, TOP2A, CTSB, VCAM1, ABCC2, CLU, VIM, BDNF, ICAM1, ABCB1, MYLK, UCP2, CEBPB,
HSPA9, ILF3, PLA2G4A, HSP90AA1, CXCL12, ODC1, DUSP1, ITGA2, MDM2, ITGB1, CASP1, CCND1, THBS1, STAT3, SERPINB2, ADM, CDH1, PLOD2, ANXA5, SCD, GADD45B, LHB, NFKB1, FADS2, TXN,
IER3, KRT8, SRXN1, MAPK9, OCLN, CYP2B6, B2M, CYP3A5, TGFB1, SLC2A4, PPARA, GPX4, IL10, HSPA8, SGK1, FN1, AKT1, JUNB, WSB1, IL4, ERBB2, PIGA, PCK2, GPT, TJP1,
LOX, UGDH, TFRC, PDGFA, PGR, ACAA2, ABCC5, CBS, CREBBP, IGF1R, IL11, DUSP5, NR2F1, DKK1, CTSD, HIF1A, HBEGF, SRM, CXCL8, COL1A2, KYNU, MYH10, CTNNB1, OGG1, UCHL1,
PSAT1, FASN, MAP3K5, GPX2, TNFSF9, POSTN, TYMS, ACO2, KRT19, NFIA, MT1A, APOB, IGFBP3, KDR, SLC7A11, TGFB3, CDKN1B, IRS1, CCN1, RCAN2, RELT, AGT, ENPP2, ANXA1, HMGCR,
MND1, ATF2, ARF1, FSHB, IL1RN, LAMC2, CCNB1, HSPA1B, EGFR, IL12B, BAZ1A, VCL, NDRG2, DUSP4, ATF3, MMP1, RORA, ITGA3, CDH2, HSP90AB1, CLINT1, PLAT, APOA1, GDF15, G6PD,
TNFRSF12A, MBP, AURKB, BASP1, IFITM3, CCND2, CYCS, F2R, PRLR, CTSK, COL18A1, XDH, AQP3, APP, HMGCS1, MGMT, PCNA, CTH, VWF, CHAC1, NT5DC2, CD2BP2, SNRPA, CDK1, POMC,
HSPB8, CPT1A, UGT1A6, MMP9, WFDC2, SHMT1, HYOU1, SPON1, RAC2, C3, CD14, SRPK1, CD44, PRDX2, CDH13, CASP8, TIMP2, RAD50, PRNP, S100A9, G6PC1, IL1A, EPN2, MMP3, HK2,
MMP7, IL2, IHH, MME, PPARG, PIK3R1, IGFBP4, GPNMB, TH, OGT, RPS19, TUBA4A, TNFSF10, HSPH1, BNIP3, NR1D1, LDHB, LAMB3, ACKR3, GRIN1, CASP6, SAT1, ABCC4, LAMP2, SLC30A1,
TNFRSF11B, BARD1, FBLN1, ISG20, MARCKS, GUSB, COMTD1, TAF9B, SCNN1A, IGF2R, CSRP1, ARNT, SLC7A5, MCAM, KRT5, FOXA2, FST, PTCH1, PPARGC1B, ANGPT1, NDC80, RGS10, NPPB, TNFAIP6, PRDX1,
SLC11A2, PNN, KRT23, CFLAR, CYP26A1, INHBB, TXNRD1, PRKCA, MMP2, DNMT1, ANGPTL4, GHR, MFGE8, IGF2, CDK2, CSTF3, POU4F2, VAV1, CCND3, NCAM1, NR2F2, ACOX1, PTPN3, RHBG, OSGIN1,
MUC1, SLC2A1, PPP1R15A, ELOVL6, NHSL1, HK1, BCAT1, ARHGDIA, ARRDC2, NRTN, FOXO1, TSC22D3, ABAT, MAPK8, MAP3K8, TUBB6, UGT1A1, ALDOA, CLIP1, ALPL, DBP, VASP, SEPTIN6, SULT1A1, IFRD1,
ITPR1, SELE, NRP1, CYP2C19, LGALS1, DHCR7, APOE, TLR4, HSPA4L, CIRBP, EXO1, LPIN1, NFS1, CXCR4, GSS, F3, FRZB, DNAJC3, TFF1, IL12A, PLAUR, E2F1, AKAP12, PGK1, CDKN1C,
LCN2, IGFBP1, HGF, INHBA, PLA2G7, MTHFD2, RND3, MCM7, CYP2C8, CAPN1, MAPT, SP1, HMGB1, HSD3B1, IFI44, RPS2, SREBF1, SLC29A1, AQP1, TK1, ACTB, ALDH6A1, DSC2, NASP, FADS3,
RPS3A, NFKBIA, GSK3B, EIF5, SCARB1, MVD, SOD3, BMP2, EIF3B, SPSB1, SLC12A2, FOXO3, FABP4, CXCL2, POLD3, IL1R1, DHFR, IRAK2, ACTG1, SLC25A1, SLC1A3, DUSP2, SLC3A2, TUBB3, KLF6,
SQSTM1, FOSL1, SHMT2, FLNB, FBN2, ANXA4, KIF2C, PDIA4, ST6GALNAC2, CASP7, GLDC, H19, TNFRSF10B, NIBAN1, CFB, TIPARP, CD83, MAP3K1, HERPUD1, PRKCD, KAT6B, KYAT1, PGRMC1, COL2A1, CXCL10,
SPHK1, STC2, PLAU, ISYNA1, ANP32A, MT1X, VEGFC, CCNE1, F2, ARG1, UGT1A7, LDHA, CD40, SLC20A1, PLG, NR3C1, PRKCE, MB, FECH, TPD52L1, ANXA6, TPD52, EIF2AK2, TUBB2B, BHMT,
EZR, KDM1A, KDM2B, EIF4G3, KCNAB1, TIMP3, CA2, NOS3, IRS2, GATA3, ITGB6, TNFAIP8, IER5, PRMT1, ANGPT2, HSD11B2, APAF1, CDC20, ADRB2, BSPRY, CNN2, MLLT3, TNFRSF14, ANXA2, RHOA,
PTK2, EPHX2, AK2, PA2G4, MDK, NCOA2, GJB1, HADH, ABCA1, BTG3, CAPG, CCDC80, PDK1, BAG3, CDKN2C, MSH2, MT-CO1, MT3, ACACA, IL13RA1, PSMC4, ALDH3A1, DCN, DNAJB4, TLR2,
GSTM2, TNFRSF1A, RB1, APBB2, GALNT3, MAP3K4, FAT1, TMEM97, ASPNAT, GSTT1, CSF2, ROCK1, CLIC4, COL5A2, ACTG2, PGF, RRM2, MGLL, RPS5, SEC62, BCL11A, NGF, PC, PEBP1, PHB1,
VLDLR, APCS, PRPF3, GTF3A, SLC22A5, ANXA3, UNG, LPAR1, RBM25, CYP26B1, CAMK2G, CPE, LPP, HMGA2, MCCC2, MPST, HSF1, ATP1A1, COL3A1, ALDH1B1, ACADVL, SLC39A8, BACE1, IGFBP2, ENC1,
INSIG1, CD36, ARHGEF2, WNK1, COLEC12, ADAMTS9, EPAS1, BRCA1, TGFB2, DUSP10, PON1, SMC5, CKB, EIF4EBP1, SYNCRIP, NOL3, CD47, S100G, TSHZ1, BTG1, LIF, AKR7A3, CREM, HMGB2, GSN,
ERCC1, HBB, APOA4, BMP6, NCF1, ANTXR1, PLP1, INA, S1PR3, MYOF, DAP3, NUPR1, HMOX2, AK4, THY1, PML, PAX6, ATAD1, STYXL1, RBM19, TXNRD3, MMP13, PCK1, PSMB5, ATP7A,
ARG2, S100A11, DNAJB9, SORD, TTR, MYL1, ARAF, RPL10A, CADPS2, COCH, CENPU, FNDC3B, MYO6, AKR1B1, FGA, HRAS, NAMPT, MSMO1, SLC10A1, PFKP, SC5D, PHLDA2, ATF5, RRAD, MCM10,
LMNA, RARRES2, MRPL24, BST2, NR1D2, TRIB1, DIO2, CXCL1, BTG2, EEF2, IL15, FHL2, FHL1, UPP1, TSLP, UBE2D2, SGK2, MID1IP1, CRYL1, PHLDA1, CBR1, ETS2, IDI1, DNAJB1, BCOR,
REEP1, DBNDD2, USP25, SPOCK3, CAV1, TRIM16, CDH3, PPM1A, DACT1, TNFSF4, CSE1L, MTHFD1L, SLC2A3, TF, SLC16A1, TGIF1, DDIT4, MAP4, ACY1, FZD4, RPS6KA2, CCT6A, PDIA3, RHOQ, SLCO3A1,
IQGAP1, CDH12, TMX4, UTP20, CTSL, ZWINT, ACTA1, BMP4, ADCY7, IMPDH2, IL17RB, VGF, FXYD5, VAT1, GBP1, NFKBIZ, E2F8, LCAT, PIR, FOXM1, RBP4, LRP8, ATAD2, FBP2, LAMP3,
COTL1, FNBP1, RPS7, AIFM1, AAAS, CHKB, IMPDH1, EYA2, CHDH, PRRG4, DUSP13B, THRB, IRF1, GADD45G, ALDH2, SDS, RPL7, TFAP2A, EIF3A, SOAT1, PBK, SPARC, HS6ST3, CBR3, TCF4,
HDC, ACTA2, RASGRP2, AGRN, SLC7A7, TWIST1, EPCAM, GPAM, PSEN1, MYL9, CH25H, UGCG, ABCC6, ATP2B4, STK39, PDGFRB, ATRNL1, NAPA, MAP2, ASS1, PRKCZ, IFI30, QSOX1, H2BC21, TM4SF1,
PABPC1, APLP2, CALR, TGFBR2, GSTA2, EMP1, BNIP3L, CENPF, PLCB1, MAFF, ATP2A2, LYPD6B, RAF1, STAT5B, ETV5, DAP, NTF3, KLF5, SELENBP1, SOX9, CSTF2, ABHD11, HNRNPD, SPTBN2, SH3YL1,
TMEM100, DOK4, RXRA, TUBA1A, AKT2, CD9, STMN1, COX5B, SRGN, HAMP, TPM3, BIRC3, CPT1B, ERBB3, DNMT3B, ALDOC, SLC66A3, DCAF8, RGS12, POU3F1, MOXD1, ATP6V0E2, TM6SF1, PEX3, C1QTNF4,
DUSP9, MET, COL12A1, PDLIM1, CHORDC1, LDLR, RARA, IL33R, TGFBI, MAPK14, ID3, ENTPD5, PFKL, LPAR2, RHOC, SLITRK6, TMEM74, ADAMTS3, FOXQ1, ZBTB20, F8, RAC1, COL4A1, WNT10B, SCAF11,
WLS, SRC, NPC2, EGLN1, ENPP1, EIF4A1, TXNRD2, TPT1, DUSP6, EEF1A1, RBP1, SLC4A4, TMSB4X, SELENOW, SIK1, LAMA5, RPL28, MEIS1, ANAPC5, DAPK2, RPRM, USPL1, PNKD, MFAP2, AFAP1,
RPS13, PIP5K1B, BIRC2, BUB1, CDC42, NCF2, ASNS, MKI67, OLFML3, PDCD4, AK1, RPS6KA1, ASPH, CX3CL1, IFITM1, ZBTB16, PTP4A1, GINS2, LTF, TIA1, PAQR4, CDKN2A, JAK1, CYP51A1, CHSY1,
HDLBP, AGTPBP1, SEPTIN4, P2RY6, PTP4A3, TSPAN5, PHF11, PTGIS, PLSCR1, ANKRD1, BACH1, ITGAM, TXNIP, PTGES, CCNB2, MAP1B, YWHAG, APOC1, GRB10, CSNK1A1, LGALS3BP, TCF19, BUB1B, P4HA1, CXCL11,
SCHIP1, PPAN, WDR4, PALMD, SURF4, ATP2A3, RFTN1, SLC16A2, DEDD, CUL4A, ICA1, NDUFV1, AFP, CCL5, H2AX, PTEN, IL5, TPI1, CDKN2B, BAD, CAMK2D, SHCBP1, SLC16A6, CPNE4, CYP7B1,
TMEM163, PCSK9, EEF1G, DCLK1, RGS17, AP1S2, AOC1, TUSC3, NINJ1, EHD3, PAICS, RPS11, ARL5B, SERTAD2, USP3, PLK1, SPRY1, ME1, KLF9, GCK, EDN1, FBXO5, VDR, POLA1, OPRK1,
NDRG1, FGF2, SH3GLB1, SCLY, PIPOX, SEPHS1, SEC63, PARVA, RPS6KA3, NUCB2, S100A4, S100A6, RIPPLY3, AREG, NTRK2, PSMB4, PRSS23, CRYAB, SMOX, UBE2T, G3BP1, USP9X, NIPBL, MYBBP1A, ARHGAP26,
PPFIBP1, TLN2, NPTX2, ELK3, COQ10B, RBM12, TLE4, GCAT, HAO1, SLC1A2, EBP, TMSB10, HAS2, INSIG2, ADD3, SELENOP, PLIN2, CDC6, COL14A1, EFEMP2, EPHB2, HEY2, IL23A, SLC6A8, MVP,
EHBP1L1, IPO13, KLHL4, PIKFYVE, DPF3, MGP, TRIB3, PAH, RND1, NFAT5, TPX2, TACC3, ID4, NOX4, LPCAT1, SFTPD, BIRC5, MATR3, CARD10, LRBA, MCM2, ATF4, DLGAP5, RELN, GRIA3,
MGST2, RFC3, NUCLEOLIN, AHNAK, IFNGR1, SLC1A4, HPGD, NR5A2, COL6A1, F2RL1, ECE1, AMPD3, MYBL2, SLPI, SCN1A, CTBP2, MT-ATP6, TENT5A, PYCR1, RAI14, SLC25A33, AURKA, SLC40A1, ACADM, OSBPL1A,
GGT1, BTG4, USP39, CRYBG2, CBLN2, CDK4, HSPE1, GPD2, FGF9, EIF5A, SOCS1, RASD1, RBL1, TAC1, NCOA7, LYZ, PARD3, ARL4D, PRDM1, ABCA5, ATP6AP2, CXCL16, FAM107A, PEA15, STEAP1,
PRICKLE1, MLLT11, ENO3, ALDOB, KLHL24, TSC22D1, PTTG1, NRG1, UBD, SHC1, GOLGA8A, PTGR2, ZDHHC23, EIF3M, SGTB, UCK1, TMOD4, PLAC8, ITGB8, NUP153, CSTA, SEMA5A, MACF1, GPR137B, LHFPL6,
MYBL1, SMOC2, CLTB, C6, FRY, TNIK, ALAS1, CCNE2, EGLN3, REL, IDH2, ECI1, GNAS, FKBP5, CYP7A1, VSNL1, CARHSP1, EGR3, DLL1, CUX1, BLVRB, PFN1, WNT5A, ALDH1A2, TPR,
UTRN, TIPIN, LATS2, TAF1D, PAK2, SRPX, ABCB4, ALAD, MAFB, BID, CHST8, WNT6, KLHL14, SORCS2, IGDCC4, UBR1, DEGS2, TUT7, SRSF4, GPRASP3, MELTF, SHBG, NR1H4, PTGS1, ITGA1,
FZD5, PPP1R3B, MBD1, RRBP1, DLK1, CD86, ZEB1, RGS16, SQLE, SDC1, PTX3, CKM, EGF, PDK4, ITGA5, TAP1, PPP3CA, ETS1, NT5E, IRF7, PROM1, GNA12, SLC38A4, DDX21, CD151,
RASL11B, SLC4A2, MARCKSL1, CYLD, TNFRSF11A, NR0B2, CDC42EP4, HOXA4, STAT5A, ATP5F1A, SPTBN1, ALOX5AP, CSTB, PANX2, GLS, TSPYL4, PCDH19, RFLNB, FILIP1, CA14, RAB25, CCDC92, MIF, SART3, RASAL1,
GSTA4, JPT1, PSMB7, PDGFC, SERPINI1, COX6A2, APOM, KRT15, PFKFB4, ETV4, CX3CR1, PKP2, CLGN, SMARCA2, AGER, ISG15, MAF, NOS1, PPARD, SELP, FBN1, SFN, SNAI1, PON2, GBP2,
CYP2D6, LGALS3, CDK6, NANOG, ANP32E, CNTF, LAMP1, PELI1, CYFIP2, ADARB1, DKK3, CACNA1A, PCOLCE, PTPRO, RSRP1, BLNK, EFNB1, ALOX5, FOXF2, NCOA5, RAB5C, MANSC1, SETD6, UBASH3B, RRP12,
MDFIC, HSPA12A, RGS4, F10, GLRX, SESN1, FCGR2B, FBXO30, NNMT, ABCF1, HPCAL1, LTBP1, SPARCL1, NEDD9, AQP9, NCOR1, SOX4, CFL1, PROC, PDGFB, PDZD8, FGF1, MFAP3, LINC00261, CADM2,
EREG, PTGDS, DGAT2, CXCL3, EFNA1, EIF2A, HNRNPA1, CBX5, GART, ARNT2, CLIC1, CAVIN3, FZD1, RIOK3, RARRES1, DDR1, CDKN2D, SLC16A10, STK17B, DLC1, RGS2, MYF5, FMN2, TNFAIP3, HEMK1,
IGSF8, FZD3, KLHL23, RBM38, TENM4, PRSS35, SUSD3, TRIM36, ATP11A, PKDCC, RAB38, PPP2R2C, BCAN, LDB2, STIP1, CTSC, DES, LGMN, S100A10, BIN1, LMNB1, AK3, ASL, SLC19A1, FSCN1,
DICER1, PSMC6, ESRRG, ST13, DTL, TGFBR3, MSX1, PRKCB, RUNX3, GLI1, RPS3, NTS, CALCA, NGFR, SMAD3, EPO, PGPEP1, FERMT1, RPL34, VEZF1, CRMP1, SUZ12, DENND2D, H6PD, GSTA3,
TGFB1I1, MXI1, RPA2, KANK4, GREM1, DKK2, CYGB, DHRS2, RUNDC3B, PTPRK, CLDN7, SERBP1, SH3BP4, TNNC1, STAT4, RXRG, BBC3, KRT18, CYBA, APEX1, HSD17B2, CRP, GLIPR1, LY96, MKNK2,
MAP4K4, TPP1, POU2F1, SLC25A5, RPL23, CYBB, MED31, PTHLH, SLC22A7, ATF6, GJB2, PLCG1, HAL, TGFA, FKBP8, CTSA, VARS2, OTUB2, ERO1B, TMEM107, PLEKHH1, ATP6V0D1, CENPQ, SH3GL2, MTHFD2L,
MED14, BYSL, PTPRM, PIK3AP1, HIVEP3, HLA-B, NFKBIE, CDCA7, NPY1R, MT1H, CCNC, ANK3, IL6R, ACSL6, HAO2, CDC25A, PLPP3, FOSL2, GAS6, HSPA2, FTH1, CCNG1, AKR1A1, GPC1, NID1,
ALDH5A1, SERINC3, DKC1, CSAD, PIK3R3, PGM1, HIGD1A, MAP2K2, KIF22, TREX1, ENPEP, CCNL1, MYH9, CFTR, CRTAP, ADCY1, SLC35F2, CBX6, ATP6V0A2, CEP170, THEM6, RNF146, MSRB3, GSTT2, SLCO4C1,
NANOS1, SPINK5, ID1, DYRK3, LAMB1, AZIN1, YWHAQ, EMP3, KRT7, FSTL1, PCDH7, ANKRD12, CS, SESN2, INHBE, NFIL3, CLDN1, GSTO1, IL6ST, JAG1, NUSAP1, DNMT3A, PKLR, BOK, LXN,
RAMP2, EIF4G1, ASPA, MSN, KPNB1, RETSAT, ILK, PDPK1, PLN, GDPD1, CDK13, CDX2, NDE1, SMIM11, PDZRN3, PDAP1, CSRNP2, OLFML1, ULK2, GNG4, HSPB2, SLC24A3, ARHGEF6, RRP1B, NMNAT2,
COPZ2, FAM89B, SAXO6, UBE2V2, ATE1, LRRTM1, SAC3D1, ABTB3, CMTM7, SH3PXD2A, ABCB10, PES1, FMO4, KRT80, AK5, MCM4, VDAC1, DCXR, LOXL1, SFTPC, PTAFR, EIF4A2, PAK1, GLA, RPL13,
PTN, MAP2K6, GAP43, H1-3, EPOR, P2RX5, DST, VHL, TTLL12, BAMBI, SLC25A24, PLS3, TPO, RAMP1, ECHDC2, CPSF6, NOD1, PRICKLE2, IRF9, ANKRA2, LY6E, KIF5C, NTN4, HS6ST2, EDNRB,
JPH1, ECHDC3, GLCE, TMTC1, SSBP2, TOX, CHEK2, BZW2, ENO2, HSD17B1, ATP1B1, FABP3, MCM5, TXNL1, EDN3, AHSG, ZFP36L2, PNRC1, CROT, SSTR2, FABP5, IVNS1ABP, BAK1, LAMA3, TMED3,
FANCL, EPHA7, TCEAL9, PCDH18, PNPO, SKI, HNRNPC, REST, STAMBPL1, CELSR1, UBR4, SPINT1, RASSF5, B3GALNT1, KTN1, ARMCX5, MT1HL1, SOCS3, PYGO1, RFX1, JUP, DNAJB6, CALD1, SLC37A4, PSMC2,
SORT1, IFIT2, SMC2, FMO2, FUS, FGG, KIF20A, XIAP, CDKN3, ESRRA, TNC, SLC5A1, SERPINA1, CTSH, SLC7A2, PPL, EFEMP1, ATP1A2, CCN5, TMC5, ZHX2, GABRP, PCF11, RUFY3, APLP1,
NSFL1C, MPP7, EIF1AX, FBLIM1, SLC16A4, SBNO1, MYO7A, ELAVL2, ISOC1, ZIC1, GOLM1, FOXC2, RPS9, SNU13, CDC25B, THRSP, IKBKB, BCLAF1, PLK4, RBM3, ELF3, USP2, CYP24A1, TBXAS1, SNAP25,
DLD, GRB2, EEF2K, MT1G, NPR3, TNS1, ASF1B, VPS13A, FLRT3, SMARCC1, INPP4B, TMBIM1, SCN3B, PPFIBP2, LRIG3, PFKFB2, MYL6, EPC1, BTC, RRAGC, DVL1, ELOVL7, FZR1, FGB, HDAC1,
EXTL3, SMAD2, ARL10, KCTD11, ABCG4, SEMA3D, MAP6D1, MARCHF1, KLHDC7A, CCDC137, PSMB3, TRADD, TUBB, P2RX7, AHCY, LMCD1, NOLC1, PRKAA2, LUM, SLC16A3, PIK3CD, CPS1, HES1, GSTM3, CHEK1,
AKR1B10, HLA-DQB1, HAGH, CHCHD6, PRMT2, THOP1, RHBDF1, BANF1, NPDC1, SGPP1, PABPC4, UBE2J1, SLC25A36, ITGB5, ERCC4, TFDP1, DIDO1, ATOX1, SHH, PATJ, TCP1, IRAK3, MLPH, TBL1X, CUL1,
IDS, WIPF1, SOCS5, TNFRSF19, ADORA2B, HPX, HNF1A, PAM, NCOA3, PSMA2, UBE2I, MX1, FABP2, NRAS, HTR7, CSK, SERPING1, NAT1, PRTN3, KLC1, DOCK9, TCEA3, GPRC5C, PXDN, CNDP2,
INTS6, JCHAIN, RASSF2, CIT, SGK3, COL4A6, SMOC1, SMARCA5, CDS1, DLST, HTRA3, IGSF1, FA2H, PHLDB1, CITED2, RARG, ELN, MIR210, CAMK2B, CDT1, ARHGAP32, BCORL1, SAMD5, SIGIRR, SVIP,
NCKAP5, COX10, UBE2C, AHRR, GEM, SFTPB, S100P, SLC7A1, OGDH, MCM6, ACE, TIAL1, EOMES, CD24, PPP2R1B, REV1, CREB5, ALDH8A1, PBX2, RUVBL1, STK4, RBM5, SNRPB, SLC35D1, SATB1,
SLC38A1, TMTC2, SRSF11, CLYBL, POLE3, PIP4K2A, TNRC6A, FGF13, GEMIN4, TENM3, SLC44A1, ARRDC4, MNS1, NEAT1, AKR1C3, RPS14, TOX3, PCCB, THRA, EIF2AK3, SLC22A1, PTPN11, GAMT, SCD5, HSD17B7,
STAT6, PAPSS2, MAP2K4, SLC25A4, CYP2A6, ZFP36, MT-CYB, RAPGEF2, JARID2, RBM24, SYNPO, PCP4, DPT, SRRM2, NEK4, AXL, NAP1L1, TIMP4, PAFAH1B3, AGPAT2, PAIP1, TCF7, ST8SIA4, NPTX1, ZFP36L1,
JDP2, ROBO2, PLXNB2, DUSP16, EHBP1, CELF1, SACK1D, BAZ1B, PTMA, CAMK1, FRMD6, SEPTIN11, GPM6B, INSR, TARBP2, NOSIP, NEK8, SOCS7, UBA6, THADA, ALKBH5, METTL8, ACTL6A, NEURL2, CELF4,
FHIP2A, CYB5A, BCL3, H1-2, COL11A1, MXD1, TNNI3, HOMER1, TFPI, CXCL14, S1PR1, AKR1C1, FGFR1, PRL, GCNT3, PLD3, DOCK8, EPHA4, POLR3K, KCNK2, TBK1, KPNA4, CALML4, GALNT10, BPTF,
EIF4EBP2, KHK, MYO10, TBC1D4, FOXJ1, SEC24D, MAGED2, BACH2, FCGRT, SFXN4, PGAM2, TENT5C, TRIO, ZMYND8, MACROD1, PKIA, TPBG, APOD, SMAD4, ARRDC3, TPM4, TNFRSF9, CRAT, HNRNPA2B1, GSTK1,
PNPLA2, TAGLN, FLT1, CASP4, NR4A2, CEBPG, DDAH1, ECHS1, ITGA8, GPI, TBX21, OAT, CDK2AP2, IL13, DNAJC10, AQP8, CSF2RA, MATN2, CDCA7L, NPAS2, LRIG1, CLEC2D, ACAD9, CHRNB1, LGR5,
HMGN1, GNAT1, GFPT1, GFAP, EHD1, ENAH, NFE2L3, CD70, SH3BP5, LY6D, MCM3AP, XPNPEP3, PCGF1, PM20D2, GSDMD, TSPAN14, DENND1A, VTI1A, CAMTA2, PF4, DRC8, IKBKG, PIP4P2, TTC36, MMP10,
NUP62CL, DENND5B, ZNF503, CCDC126, TPM1, FDFT1, YWHAE, DGAT1, GPD1, FABP7, MDH1, AGTR2, MYOG, SPC25, CEACAM1, SYT1, CDC42EP3, SLC31A2, EFHD2, RPS24, EBF1, MPZL1, LPXN, PMS1, PLA2G1B,
STAG2, SYNGR1, RAPH1, MSI2, SFXN2, ABCF2, PTPRN, DEFB1, IFRD2, GPM6A, CDCA3, PPP1R3C, FGF21, CYP3A7, TTK, DECR1, EGR2, PITPNC1, PRPH, GALNT1, NPL, VEGFB, LGALS7, NDUFA3, RPL13A,
PAX3, UPB1, ACOT4, AASS, SNRK, TSPAN7, DLX5, MAP7, KIF4A, ARL4C, NRGN, CENPM, SPAG9, RASSF4, H2BC5, SLC39A6, FBXO9, HES5, HGD, PCLAF, RIT1, NRN1, KLF13, CDO1, SDC2,
VCAN, FCRLA, HOXB13, HOXA7, NEUROG1, CTNNBIP1, LRRC49, PABPC1L, INPP5F, HOMEZ, ANGPTL7, RPE, LUZP1, TSEN15, PPP4R3A, YOD1, UPK3A, MICAL3, MORF4L1, ORC5, SLC41A3, CYP4F8, AK7, RARB, TESK2,
ZBED3, RAI2, TBC1D24, PTPDC1, WNT4, FEN1, GSTM4, SLC1A5, FANCC, EIF3C, RPS15A, SERPINB8, DEK, ENDOD1, BTF3, ANK2, CENPI, TAX1BP3, RAB20, FETUB, DYNC1H1, PSD3, ST14, RALGDS, ZBTB10,
STXBP1, FRMD4A, SLC2A9, YPEL5, CCL4, JUND, HELLS, CCNA1, MGST3, SLC27A2, CLDN4, SLK, YBX3, SLC4A7, CCL20, GABRD, SULT1C2, GNB2, ZAP70, YY1, CTNNAL1, TM4SF4, GNL3, AACS, RHOBTB1,
CUL3, DAG1, RAB27B, MKNK1, F12, RUNX1T1, CPD, GALM, CSNK2B, HMGN3, EDEM1, CRYM, PAK3, BZW1, ASB12, CORO6, OLAH, EDA2R, WDR75, LRRC34, CORIN, HOXB4, UGGT1, GTPBP6, PLEKHA4,
GYG1, LINGO1, FHOD3, MGA, ZFP90, ZMYND19, CEBPD, RSPH1, SLC16A14, AMOT, PROS1, NREP, LBP, WT1, CYP4A11, ASPM, LHCGR, GATA6, SCN1B, PDLIM2, COX6B1, SLC12A1, PDE4A, SORBS2, SHANK2

Set: Congenital Abnormalities
Link: http://ctdbase.org/detail.go?type=disease&acc=MESH:D000013
